Organism: Homo sapiens
Source: Harmonizome dataset COMPARTMENTS Text-mining Protein Localization Evidence Scores
Set type: cellular component
Association: protein-cellular component associations from automated text-mining of biomedical literature
Measurement: association by text-mining

Genes (71):
- CNDP2 (carnosine dipeptidase 2)
- PGM1 (phosphoglucomutase 1)
- PGM2 (phosphoglucomutase 2)
- LAP3 (leucine aminopeptidase 3)
- PGM3 (phosphoglucomutase 3)
- VPS11 (VPS11 core subunit of CORVET and HOPS complexes)
- PEPD (peptidase D)
- ENPEP (glutamyl aminopeptidase)
- ACP1 (acid phosphatase 1)
- GLO1 (glyoxalase I)
- MPI (mannose phosphate isomerase)
- FUCA1 (alpha-L-fucosidase 1)
- ABHD16A (abhydrolase domain containing 16A, phospholipase)
- MYBL1 (MYB proto-oncogene like 1)
- PTBP2 (polypyrimidine tract binding protein 2)
- GRN (granulin precursor)
- PGD (phosphogluconate dehydrogenase)
- LDHB (lactate dehydrogenase B)
- GPT2 (glutamic--pyruvic transaminase 2)
- GRIA1 (glutamate ionotropic receptor AMPA type subunit 1)
- PRTG (protogenin)
- GRIA4 (glutamate ionotropic receptor AMPA type subunit 4)
- AK1 (adenylate kinase 1)
- NLRP4 (NLR family pyrin domain containing 4)
- IDH1 (isocitrate dehydrogenase (NADP(+)) 1)
- PXK (PX domain containing serine/threonine kinase like)
- GRIA3 (glutamate ionotropic receptor AMPA type subunit 3)
- CMPK1 (cytidine/uridine monophosphate kinase 1)
- DAZAP2 (DAZ associated protein 2)
- PRTN3 (proteinase 3)
- TPH1 (tryptophan hydroxylase 1)
- F13B (coagulation factor XIII B chain)
- SART1 (spliceosome associated factor 1, recruiter of U4/U6.U5 tri-snRNP)
- PNP (purine nucleoside phosphorylase)
- HCRTR1 (hypocretin receptor 1)
- PRKCA (protein kinase C alpha)
- ESD (esterase D)
- LDHA (lactate dehydrogenase A)
- MIER1 (MIER1 transcriptional regulator)
- GART (phosphoribosylglycinamide formyltransferase, phosphoribosylglycinamide synthetase, phosphoribosylaminoimidazole synthetase)
- GPT (glutamic--pyruvic transaminase)
- C5AR1 (complement C5a receptor 1)
- NT5C (5', 3'-nucleotidase, cytosolic)
- ITPA (inosine triphosphatase)
- GPI (glucose-6-phosphate isomerase)
- BDH1 (3-hydroxybutyrate dehydrogenase 1)
- G6PD (glucose-6-phosphate dehydrogenase)
- GRM7 (glutamate metabotropic receptor 7)
- BDKRB2 (bradykinin receptor B2)
- GSR (glutathione-disulfide reductase)
- NDUFAB1 (NADH:ubiquinone oxidoreductase subunit AB1)
- ADH1A (alcohol dehydrogenase 1A (class I), alpha polypeptide)
- AK2 (adenylate kinase 2)
- TALDO1 (transaldolase 1)
- CLPS (colipase)
- ME1 (malic enzyme 1)
- ABO (ABO, alpha 1-3-N-acetylgalactosaminyltransferase and alpha 1-3-galactosyltransferase)
- PAH (phenylalanine hydroxylase)
- CTSE (cathepsin E)
- ACO1 (aconitase 1)
- TK1 (thymidine kinase 1)
- ACO2 (aconitase 2)
- ADA (adenosine deaminase)
- PAPPA (pappalysin 1)
- SHMT2 (serine hydroxymethyltransferase 2)
- DDX21 (DExD-box helicase 21)
- HTRA1 (HtrA serine peptidase 1)
- ALB (albumin)
- AHSG (alpha 2-HS glycoprotein)
- GRIA2 (glutamate ionotropic receptor AMPA type subunit 2)
- SLC17A5 (solute carrier family 17 member 5)

Gene list: plastid-encoded plastid rna polymerase complex a
A plastid-encoded DNA-directed RNA polymerase complex that resembles eubacterial multisubunit RNA polymerases, with a core composed of alpha, beta, and beta-prime subunits. An additional subunit, a sigma factor, is required for promoter recognition. PEP-A is generated from the PEP-B form during chloroplast maturation to generate a complex composed of at least thirteen polypeptides that is not sensitive to the antibiotic rifampicin, like its precursor form the PEP-B complex. (Gene Ontology, GO_0000343)
